Gene set: PMC11056900__F1
Species: Homo sapiens
Database: Harmonizome dataset PFOCR Pathway Figure Associations 2024
Description: Molecular mechanism of mitochondrial dysfunction modulating the relationship between chronic liver disease (Pathway Figure Optical Character Recognition, )
Study: PMC11056900
Link: https://pfocr.wikipathways.org/figures/PMC11056900__F1.html
Set type: pathway
Association: protein-pathway associations extracted from figures in published literature
Measurement: association by literature curation

Genes (7):
- BNIP3 (BCL2 interacting protein 3)
- CGAS (cyclic GMP-AMP synthase)
- IRF3 (interferon regulatory factor 3)
- MCU (mitochondrial calcium uniporter)
- NLRP3 (NLR family pyrin domain containing 3)
- SIRT3 (sirtuin 3)
- STAT1 (signal transducer and activator of transcription 1)
